Regulon: AT3G25990 binding targets
Species: Arabidopsis thaliana
Database: Plant Cistrome DAP-seq (O'Malley et al. 2016)
Family: Trihelix
Product: Homeodomain-like superfamily protein
GEO sample: GSM1925668
Assay: DAP-seq on PCR-amplified, unmethylated leaf genomic DNA
Peaks: 2685
Target rule: peak summit from 1,000 bp upstream to 200 bp downstream of the gene start

Genes with a peak near their start (785):
MIR405d, AT3G50300, AT1G72530, AT3G53075, AT5G32440, AT1G07615, AT2G34370, NIT3, AFB3, AT5G06120, RTFL15, IPT6, AT1G08910, AT5G17350, AT5G25630, AT5G14230, AT3G26550, AT2G01023, AT3G23020, AT5G26360, ACBP3, ARF2, RTFL18, AT1G70500, AT2G12905,
AT1G21440, SMT1, AT2G42130, SWEET12, GFA2, AT5G15740, AT1G72620, AT3G04920, SRC2, AT1G35545, AT1G15175, AT3G09450, AT3G23350, AT5G53144, RECQSIM, WDR5a, PMT6, AT5G61880, WRKY41, AT5G57830, AT1G51030, NSF, AT3G18260, CYP702A5, AT3G56470,
AT3G53235, AT3G11760, AT1G55040, LSH9, AT4G22235, AT1G47530, AT2G34890, AT5G37910, AT2G07213, SQD2, AT5G25260, AT1G12100, AT5G16420, AT4G17310, AT2G35200, AT5G12280, APY2, AT3G13340, AT5G60805, AT3G52250, CDC5, DFL1, AT5G46680, AT5G09840, RBP47C,
AT5G54150, ALF5, CHX4, AT4G20970, AT3G20920, AT4G03635, SR1, AT3G27473, AT1G30580, AT1G34360, CLE22, FD4, AT2G21130, AT1G35290, AT1G20130, HB30, AT5G45590, AT4G14480, AT4G30990, emb1703, AT2G01300, AT2G40510, AT1G67238, AT1G40390, AT3G51530,
AT4G21910, WOX12, AT4G18395, AT4G29970, AT2G15000, AT5G01670, AT3G59300, AT3G13335, AT1G52315, AT4G03940, OZF2, APC6, AT3G18240, AT5G09995, AT5G33806, MBAC1, AT3G58330, AT1G52990, CYP86A2, AT1G15385, CYP71A12, AT5G55430, AT5G22170, NRPB3, AT4G19980,
AT1G19396, GASA2, AT3G60910, AT2G27980, SWEET6, HB16, LSM2, LINC2, LOX3, AT1G66810, AT3G14030, IMP4, AT1G13030, AT4G32470, AT4G31875, SQN, NPC3, AT5G40320, CRK37, AT1G12660, AT4G03010, AT1G21950, AT2G18630, AT4G13780, AT2G31990,
ATCRT1, GLR2.6, AT4G34360, AT3G03500, AT5G48730, AT4G13330, AT2G44580, AT1G25420, AT5G52050, AT1G80120, AT4G31320, AT3G03930, LARP1a, UGT75B2, PAR2, GGPS4, AT2G46040, TAS1A, AT1G67620, AT5G49280, ROC3, EMB2024, TUB6, AT5G05180, AT1G03495,
AT2G01021, AT2G02880, HB31, AT3G60440, AT5G35970, AT3G43590, GRP7, AT2G03810, OLEO4, AT5G45470, ATU2AF35A, AT3G44230, AT5G45650, SAUR28, AT5G42220, AT3G50210, AT4G02090, AT2G28710, HB23, GUS3, ATHM3, AT4G29950, AT3G26950, SAUR27, CCB3,
AT4G14600, AT1G66210, AT5G40155, HSL2, ADF3, CYP86C2, AT2G32040, AT1G78450, AT1G19140, DRL1, AT1G21990, AT2G09388, PRPS20, AT5G01050, AT1G51538, FaTA, AT5G28210, PUX4, AT5G27440, AT5G16410, AT1G36970, DEL3, AT2G27402, AT1G50630, CPK18,
AT1G69210, ABCB27, ADF9, AT2G18940, NTF2A, OEP7, AT4G06676, DRG1, OVA9, AT1G35340, CGA1, AT3G56460, EDL1, AT4G13580, MIR156d, AT1G11770, AT2G14045, SFR6, GDU2, AT2G40450, AT2G07981, AT1G10530, AT5G10340, AT3G03852, AT2G10930,
AT5G51730, FLA10, AT3G14830, AT1G63070, RTFL3, AL7, ckl7, AT4G28480, MRD1, PP2-A13, AT1G36745, LBD35, FUS3, PRA1.G2, D-CDES, AT5G19480, ROC7, AT5G42210, AT5G40316, XCP1, ASD1, AT2G24130, PP2A-1, OZF1, AT3G29830,
AT1G13490, AT2G08986, LSM3A, AT3G13898, AT1G45207, AT2G45685, MAPKKK5, AT5G37150, AT1G23050, PCK1, AT2G14846, SLO1, TTL1, AT4G30230, NDL2, IGPD, PEN2, AT5G42500, CYP77A5P, AT1G14940, AT3G25030, FOA1, AT2G36290, AT5G22890, Cand1,
SBT5.4, AT5G41190, PPD1, AGL99, AT2G03505, AT1G21940, PDV2, AT5G57625, AT3G44610, GLX2-4, AT5G41612, AT1G15540, BGAL12, AT4G05360, EMB1144, AT1G24388, WRKY53, AT5G63170, STV1, AT5G16720, AT4G12450, AT3G41979, SWEET1, MIR166g, AT5G38080,
AT3G46210, AT3G45670, AT5G24313, SFH3, AT1G80380, AT5G48060, AT5G25280, AT1G12340, RHA1, AT4G22810, MYB104, TRM9, HB17, ATE2F2, JMJ18, AT1G70100, HDR, MIR400, DEG9, AT1G21200, AT1G79630, AT4G19450, XERICO, UBA1, GSL10,
GSTF7, TLL1, AT1G63790, AT3G59470, CEV1, AT1G21930, WRKY64, AT5G44572, AT3G46220, AT5G67488, TRS120, AT2G43490, AT3G51540, AT4G03505, AT1G33710, EMB2816, AT3G58560, AFB5, XTH30, AT2G37960, GLB1, AT1G70650, PA200, AT3G10030, EMF1,
AT1G09190, PELPK2, AT3G30805, AT4G11230, ZR3, AT4G29630, AT1G79540, AT2G36295, AT2G10260, AOS, AT1G48820, AT1G71180, ARF10, ABCB17, AT3G15900, MEE48, AT5G48110, AT1G47730, RCY1, AT5G38260, HB27, ROS4, AT1G23465, NAC007, UMAMIT43-psi,
AT1G04650, RA-5, PMAT2, AT2G16586, AT5G23930, AT1G50730, AT4G05553, AT1G64255, AT2G01010, AT3G18235, CCR2, AT1G62480, POLD2, AT3G19010, AT1G75280, AT1G25360, TGA10, PGR5-LIKE A, AT1G14060, AT3G22421, AT3G27240, GSTU3, AT5G66052, PHT1;5, AT5G43822,
AT2G46995, AT4G18905, GAD4, AT5G61865, AT1G59970, AT5G53620, CDC20.2, AT3G22160, AT2G47120, AT5G53570, AGL75, AT1G14070, AT3G54830, AT5G06830, CCR1, HPT1, PBS1, E1 ALPHA, AT5G04480, AT1G30590, AT2G46050, SHY2, MK, AT2G45600, MIR413,
IQD13, EC1.4, ERD2B, AT4G26230, AT2G47570, CLPP4, AT3G27410, AT1G27240, AT2G40420, UBP21, HB6, RER1B, AT1G22960, AT4G16765, SRF3, AT2G48160, BSL1, AT3G43990, XXT3, AT2G33300, CYP705A19, AT5G18350, AT3G21910, AT3G20280, MIR405a,
AT2G32130, AT5G44020, AT4G11910, AT5G54585, AT5G13620, MYB57, EMB2762, AT2G37435, ABCC5, AT4G25160, EMP1, AT3G51915, GAS41, WRKY69, AT5G53150, AT3G07170, AT1G05540, AT3G50030, SESA3, AT1G40104, AT4G21630, HB28, AT5G58920, AT1G80500, AT4G16650,
TOPP7, AT3G28216, AT5G28660, AT5G40150, AT1G23440, PERK4, AT5G13720, TIR1, MIR406, MIR838, AT3G04470, AT2G32220, CYP78A10, AT2G22370, AT1G15180, MORF3, AT3G60560, AT5G11090, DIT2.1, LYK5, WRKY59, HAT3, FLA8, CBP60G, VHA-A1,
AT4G16195, TBL1, CIPK20, AT3G60340, AT1G30755, AT5G41120, TTG2, AT2G30115, AT4G03965, AT1G70880, AT2G26360, scpl41, MYB50, FER, AT1G75360, CYP83A1, AT1G26270, AT1G21928, AT5G46840, AT5G46270, AT5G35930, AT5G28500, AT2G20110, AT3G46160, MIR777,
AT3G45460, AGO5, AT5G16300, AT5G09830, AT1G74088, DEG4, NSP3, AT2G31820, JKD, AT3G61930, AT3G46150, AT1G49640, AT1G33475, CEL5, GSTU25, emb1273, AT3G53890, ATATH8, AT5G01225, AT3G44820, AT5G39470, ILA, LAC16, AT4G14980, AT5G36920,
AT1G56630, AT1G22980, ORP1B, AT2G18938, LARP1b, AT3G21300, AT4G06701, PXMT1, HB-12, AT3G09510, AT4G24026, TBL10, AZI1, AT4G05350, TT8, ATCSLB05, AT4G01935, AT2G24350, AT1G19680, AT3G29797, SWI3C, AT5G43820, AT5G46980, SCRL20, MTO1,
AT1G13350, OHP2, AT2G36980, CKB1, AIB, AT1G59833, AT2G02660, AT1G04425, AT1G66860, ETR1, AT1G68260, AT2G46320, ALF4, AT5G07580, AT3G02125, AT1G25400, UGT73B2, AT1G75420, AT3G45510, AT1G06270, AT4G10510, DHDPS1, MYB36, CYP71B13, AT3G49830,
AT2G19146, AT5G52930, CTC1, ROPGEF7, HB32, HB34, AT4G26225, AT5G09390, AT2G05910, AT4G09649, AT2G24280, DET2, AT5G45475, AT2G14710, AT5G18090, AT5G44490, AT1G33370, AT1G49952, AT3G09720, AT3G19080, BAG7, TOC75-IV, DHAR2, ORA47, AT5G51560,
AT1G01260, AT5G20220, AT4G08876, ERF73, AT1G15530, NTL8, AT5G56370, AT1G49700, AT1G05660, AT1G61990, AT3G21310, VRN2, AT4G03370, AT2G22905, AT5G40880, AT3G28220, VGDH2, AT2G03360, AT2G40480, FC2, AT5G49540, SYP122, ROC1, AT2G04540, AT3G30370,
SDG38, AT5G03445, AT2G21850, AT1G62680, THM1, AT4G22800, APG5, AT4G09810, DAD1, AT2G05812, AT3G50050, TUA3, AT1G22040, AT1G77992, NUDT11, AGD6, PEX19-1, AT1G74929, XRN4, AT5G36930, AT1G56415, KICP-02, AT1G64100, AT4G09690, AT1G66780,
AT5G11475, PTAC16, AT4G36770, AT4G04200, AT1G32583, AT1G52540, SK21, LDOX, AFB2, VFB1, AT5G37170, AT3G17340, AT2G30190, AT5G27980, EXO70C1, PANC, AT5G09370, MIR157d, AT1G59630, AT1G53163, AT1G14686, AT5G09380, AT5G40190, RABB1C, AT2G43120,
AT1G02074, AT3G44590, SWEET17, AT1G69250, AT4G12190, CAT3, GER1, AT1G69570, AT1G02070, BT4, AT5G25820, AT2G01020, AT1G31620, AT1G56385, ATA1, AT5G23212, AT2G14860, AT2G37650, AT4G00880, CLT2, AT3G50840, AT5G19810, AT2G14870, AT2G47670, AT1G53550,
AT4G30910, PI4K GAMMA 7, AT3G51440, AT5G43175, AT1G44050, AT5G51580, TRM11, CRK, AT2G18220, AT5G12236, hemb2, IBR3, OGG1, AT3G09890, NAC088, COBL2, AT5G46105, AGL79, AT5G10946, ROC5, AT1G52820, AT1G51530, AT1G55980, PRP1, AT3G20930,
ESP, CYP79F2, AT2G01310, AT1G66820, AT5G27990, sks15, AT4G01930, AUG1, AT1G19394, SMAP1
